Organism: Mus musculus
Source: Alliance of Genome Resources disease annotations
Evidence codes: IEA electronic annotation

Associated genes (126):
- Actr1a (ARP1 actin-related protein 1A, centractin alpha): marker via orthology, IEA based on ACTR1A (Hsa)
- Acvr2a (activin receptor IIA): implicated via orthology, IEA based on ACVR2A (Hsa)
- Ada (adenosine deaminase): marker via orthology, IEA based on ADA (Hsa) | implicated via orthology, IEA based on ADA (Hsa)
- Akt1 (Akt serine/threonine kinase 1): marker via orthology, IEA based on Akt1 (Rno); IEA based on AKT1 (Hsa) | implicated via orthology, IEA based on AKT1 (Hsa)
- Akt3 (Akt serine/threonine kinase 3): implicated via orthology, IEA based on AKT3 (Hsa)
- Apaf1 (apoptotic peptidase activating factor 1): marker via orthology, IEA based on Apaf1 (Rno)
- Apc (APC, WNT signaling pathway regulator): implicated via orthology, IEA based on Apc (Rno)
- Apobec1 (apolipoprotein B mRNA editing enzyme, catalytic polypeptide 1): marker via orthology, IEA based on Apobec1 (Rno)
- Arid1a (AT-rich interaction domain 1A): implicated via orthology, IEA based on ARID1A (Hsa)
- Atg101 (autophagy related 101): marker via orthology, IEA based on ATG101 (Hsa)
- Atr (ataxia telangiectasia and Rad3 related): implicated via orthology, IEA based on MEC1 (Sce); IEA based on ATR (Hsa)
- Axin1 (axin 1): marker via orthology, IEA based on Axin1 (Rno)
- Azgp1 (alpha-2-glycoprotein 1, zinc): marker via orthology, IEA based on AZGP1 (Hsa)
- Bad (BCL2-associated agonist of cell death): implicated via orthology, IEA based on Bad (Rno)
- Bcl2 (B cell leukemia/lymphoma 2): implicated via orthology, IEA based on Bcl2 (Rno)
- Bik (BCL2-interacting killer): implicated via orthology, IEA based on BIK (Hsa)
- Birc3 (baculoviral IAP repeat-containing 3): marker via orthology, IEA based on BIRC3 (Hsa)
- Brca1: implicated via orthology, IEA based on BRCA1 (Hsa) | marker via orthology, IEA based on BRCA1 (Hsa)
- Brd4 (bromodomain containing 4): implicated via orthology, IEA based on BRD4 (Hsa)
- Calr (calreticulin): implicated via orthology, IEA based on CALR (Hsa) | marker via orthology, IEA based on CALR (Hsa)
- Casp3 (caspase 3): marker via orthology, IEA based on CASP3 (Hsa) | implicated via orthology, IEA based on CASP3 (Hsa)
- Casp7 (caspase 7): implicated via orthology, IEA based on CASP7 (Hsa)
- Cbs (cystathionine beta-synthase): implicated via orthology, IEA based on CYS4 (Sce)
- Ccl2 (C-C motif chemokine ligand 2): marker via orthology, IEA based on Ccl2 (Rno)
- Ccl3 (C-C motif chemokine ligand 3): marker via orthology, IEA based on Ccl3 (Rno)
- Ccnd2 (cyclin D2): marker via orthology, IEA based on Ccnd2 (Rno)
- Ccng2 (cyclin G2): marker via orthology, IEA based on CCNG2 (Hsa)
- Chaf1a (chromatin assembly factor 1, subunit A): implicated via orthology, IEA based on CHAF1A (Hsa) | marker via orthology, IEA based on CHAF1A (Hsa)
- Chka (choline kinase alpha): marker via orthology, IEA based on Chka (Rno)
- Chuk (conserved helix-loop-helix ubiquitous kinase): marker via orthology, IEA based on CHUK (Hsa)
- Col6a3 (collagen, type VI, alpha 3): marker via orthology, IEA based on COL6A3 (Hsa)
- Cripto (cripto, EGF-CFC family member): implicated via orthology, IEA based on CRIPTO (Hsa)
- Crp (C-reactive protein, pentraxin-related): marker via orthology, IEA based on Crp (Rno)
- Csnk1d (casein kinase 1, delta): marker via orthology, IEA based on CSNK1D (Hsa)
- Csnk1e (casein kinase 1, epsilon): marker via orthology, IEA based on CSNK1E (Hsa)
- Ctns (cystinosis, nephropathic): implicated via orthology, IEA based on ERS1 (Sce)
- Cyp24a1 (cytochrome P450, family 24, subfamily a, polypeptide 1): marker via orthology, IEA based on CYP24A1 (Hsa) | implicated via orthology, IEA based on CYP24A1 (Hsa)
- Cyp2e1 (cytochrome P450, family 2, subfamily e, polypeptide 1): marker via orthology, IEA based on Cyp2e1 (Rno)
- Esr2 (estrogen receptor 2 (beta)): implicated via orthology, IEA based on Esr2 (Rno)
- Ezh2 (enhancer of zeste 2 polycomb repressive complex 2 subunit): marker via orthology, IEA based on EZH2 (Hsa)
- Fgfr4 (fibroblast growth factor receptor 4): marker via orthology, IEA based on FGFR4 (Hsa)
- Gpx1 (glutathione peroxidase 1): marker via orthology, IEA based on GPX1 (Hsa)
- Gpx4 (glutathione peroxidase 4): marker via orthology, IEA based on GPX4 (Hsa)
- Gsk3b (glycogen synthase kinase 3 beta): marker via orthology, IEA based on Gsk3b (Rno)
- Hs3st2 (heparan sulfate (glucosamine) 3-O-sulfotransferase 2): implicated via orthology, IEA based on HS3ST2 (Hsa)
- Hsp90aa1 (heat shock protein 90, alpha (cytosolic), class A member 1): marker via orthology, IEA based on HSP90AA1 (Hsa)
- Htra1 (HtrA serine peptidase 1): implicated via orthology, IEA based on HTRA1 (Hsa)
- Ikbkb (inhibitor of kappaB kinase beta): marker via orthology, IEA based on Ikbkb (Rno)
- Il10 (interleukin 10): implicated via orthology, IEA based on IL10 (Hsa)
- Il33 (interleukin 33): marker via orthology, IEA based on Il33 (Rno)
- Il7r (interleukin 7 receptor): implicated via orthology, IEA based on IL7R (Hsa)
- Jak2 (Janus kinase 2): marker via orthology, IEA based on Jak2 (Rno)
- Junb (jun B proto-oncogene, AP-1 transcription factor subunit): marker via orthology, IEA based on JUNB (Hsa)
- Kdm3a (lysine (K)-specific demethylase 3A): implicated via orthology, IEA based on KDM3A (Hsa)
- Kdm5c (lysine demethylase 5C): marker via orthology, IEA based on KDM5C (Hsa)
- Lcn2 (lipocalin 2): marker via orthology, IEA based on Lcn2 (Rno)
- Lgals3 (lectin, galactose binding, soluble 3): marker via orthology, IEA based on Lgals3 (Rno)
- Lif (leukemia inhibitory factor): marker via orthology, IEA based on LIF (Hsa)
- Lrp1b (low density lipoprotein-related protein 1B): implicated via orthology, IEA based on LRP1B (Hsa)
- Map2k3 (mitogen-activated protein kinase kinase 3): marker via orthology, IEA based on MAP2K3 (Hsa)
- Mapk1 (mitogen-activated protein kinase 1): marker via orthology, IEA based on Mapk1 (Rno)
- Mapk14 (mitogen-activated protein kinase 14): implicated via orthology, IEA based on MAPK14 (Hsa)
- Mcl1 (myeloid cell leukemia sequence 1): marker via orthology, IEA based on MCL1 (Hsa)
- Mir10a (microRNA 10a): marker via orthology, IEA based on MIR10A (Hsa)
- Mir126a (microRNA 126a): marker via orthology, IEA based on MIR126 (Hsa)
- Mir136 (microRNA 136): marker via orthology, IEA based on MIR136 (Hsa)
- Mir143 (microRNA 143): marker via orthology, IEA based on MIR143 (Hsa)
- Mir145a (microRNA 145a): marker via orthology, IEA based on MIR145 (Hsa)
- Mir148a (microRNA 148a): marker via orthology, IEA based on MIR148A (Hsa)
- Mir151 (microRNA 151): marker via orthology, IEA based on MIR151A (Hsa)
- Mir155 (microRNA 155): marker via orthology, IEA based on MIR155 (Hsa)
- Mir193a (microRNA 193a): implicated via orthology, IEA based on MIR193A (Hsa)
- Mir196a-1 (microRNA 196a-1): marker via orthology, IEA based on MIR196A1 (Hsa)
- Mir196b (microRNA 196b): marker via orthology, IEA based on MIR196B (Hsa)
- Mir200b (microRNA 200b): marker via orthology, IEA based on MIR200B (Hsa)
- Mir22 (microRNA 22): marker via orthology, IEA based on MIR22 (Hsa)
- Mir30b (microRNA 30b): marker via orthology, IEA based on MIR30B (Hsa)
- Mki67 (antigen identified by monoclonal antibody Ki 67): marker via orthology, IEA based on Mki67 (Rno)
- Mlh1 (mutL homolog 1): marker via orthology, IEA based on MLH1 (Hsa)
- Mmp3 (matrix metallopeptidase 3): marker via orthology, IEA based on Mmp3 (Rno)
- Mre11a (MRE11A homolog A, double strand break repair nuclease): implicated via orthology, IEA based on MRE11 (Hsa)
- Msh2 (mutS homolog 2): implicated via orthology, IEA based on MSH2 (Hsa) | marker via orthology, IEA based on MSH2 (Hsa)
- Mtor (mechanistic target of rapamycin kinase): marker via orthology, IEA based on Mtor (Rno)
- Mtus1 (mitochondrial tumor suppressor 1): marker via orthology, IEA based on MTUS1 (Hsa)
- Muc2 (mucin 2): marker via orthology, IEA based on Muc2 (Rno)
- Mycbp2 (MYC binding protein 2, E3 ubiquitin protein ligase): marker via orthology, IEA based on MYCBP2 (Hsa)
- Nanog (Nanog homeobox): implicated via orthology, IEA based on Nanog (Rno)
- Ncoa6 (nuclear receptor coactivator 6): implicated via orthology, IEA based on NCOA6 (Hsa)
- Neat1 (nuclear paraspeckle assembly transcript 1 (non-protein coding)): implicated via orthology, IEA based on NEAT1 (Hsa)
- Nelfcd (negative elongation factor complex member C/D, Th1l): marker via orthology, IEA based on NELFCD (Hsa)
- Nf1 (neurofibromin 1): marker via orthology, IEA based on NF1 (Hsa)
- Nqo1 (NAD(P)H dehydrogenase, quinone 1): implicated via orthology, IEA based on Nqo1 (Rno)
- Nr5a2 (nuclear receptor subfamily 5, group A, member 2): marker via orthology, IEA based on NR5A2 (Hsa)
- Pik3r2 (phosphoinositide-3-kinase regulatory subunit 2): marker via orthology, IEA based on PIK3R2 (Hsa)
- Pik3r5 (phosphoinositide-3-kinase regulatory subunit 5): implicated via orthology, IEA based on PIK3R5 (Hsa)
- Plcg1 (phospholipase C, gamma 1): marker via orthology, IEA based on Plcg1 (Rno)
- Plk4 (polo like kinase 4): marker via orthology, IEA based on PLK4 (Hsa)
- Pparg (peroxisome proliferator activated receptor gamma): implicated via orthology, IEA based on PPARG (Hsa)
- Prkaa1 (protein kinase, AMP-activated, alpha 1 catalytic subunit): implicated via orthology, IEA based on PRKAA1 (Hsa)
- Pten (phosphatase and tensin homolog): marker via orthology, IEA based on PTEN (Hsa)
- Ptger3 (prostaglandin E receptor 3 (subtype EP3)): marker via orthology, IEA based on Ptger3 (Rno)
- Ptpn13 (protein tyrosine phosphatase, non-receptor type 13): implicated via orthology, IEA based on PTPN13 (Hsa)
- Rad52 (RAD52 homolog, DNA repair protein): implicated via orthology, IEA based on RAD52 (Hsa)
- Reg1 (regenerating islet-derived 1): marker via orthology, IEA based on Reg1a (Rno)
- Rictor (RPTOR independent companion of MTOR, complex 2): implicated via orthology, IEA based on RICTOR (Hsa) | marker via orthology, IEA based on RICTOR (Hsa)
- Riok1 (RIO kinase 1): implicated via orthology, IEA based on RIO1 (Sce)
- Rnf43 (ring finger protein 43): marker via orthology, IEA based on RNF43 (Hsa)
- Rps6kb1 (ribosomal protein S6 kinase B1): marker via orthology, IEA based on Rps6kb1 (Rno)
- Slc7a5 (solute carrier family 7 (cationic amino acid transporter, y+ system), member 5): implicated via orthology, IEA based on SLC7A5 (Hsa)
- Slco1b2 (solute carrier organic anion transporter family, member 1b2): marker via orthology, IEA based on SLCO1B3 (Hsa)
- Smad2 (SMAD family member 2): marker via orthology, IEA based on Smad2 (Rno)
- Smad4 (SMAD family member 4): marker via orthology, IEA based on SMAD4 (Hsa); IEA based on Smad4 (Rno)
- Smo (smoothened, frizzled class receptor): marker via orthology, IEA based on SMO (Hsa)
- Src (src proto-oncogene, non-receptor tyrosine kinase): implicated via orthology, IEA based on SRC (Hsa)
- Srsf1 (serine and arginine-rich splicing factor 1): marker via orthology, IEA based on SRSF1 (Hsa)
- Stat3 (signal transducer and activator of transcription 3): marker via orthology, IEA based on Stat3 (Rno); IEA based on STAT3 (Hsa)
- Tff3 (trefoil factor 3, intestinal): marker via orthology, IEA based on Tff3 (Rno)
- Tgfb1 (transforming growth factor, beta 1): marker via orthology, IEA based on Tgfb1 (Rno)
- Tgfb3 (transforming growth factor, beta 3): marker via orthology, IEA based on TGFB3 (Hsa)
- Tgfbr2 (transforming growth factor, beta receptor II): implicated via orthology, IEA based on TGFBR2 (Hsa)
- Tle5 (TLE family member 5, transcriptional modulator): marker via orthology, IEA based on TLE5 (Hsa)
- Tnfaip3 (tumor necrosis factor, alpha-induced protein 3): marker via orthology, IEA based on TNFAIP3 (Hsa)
- Tnfrsf10b (tumor necrosis factor receptor superfamily, member 10b): marker via orthology, IEA based on Tnfrsf10b (Rno)
- Ubr5 (ubiquitin protein ligase E3 component n-recognin 5): marker via orthology, IEA based on UBR5 (Hsa)
- Vegfa (vascular endothelial growth factor A): marker via orthology, IEA based on Vegfa (Rno)
- Wnt5a (WNT family member 5A): marker via orthology, IEA based on Wnt5a (Rno)

Further genes annotated to more specific terms (70):
Abhd5, Anxa7, Axin2, Bax, Braf, Ca12, Chd4, Crkl, Csf1r, Ctnnb1, Cxcl5, Daxx, Eef2, Efnb2, Fech, Flt3l, Fosl1, Fosl2, Foxa1, Fut1, Fut2, Gata1, Gstk1, Gsto1, Gstp1,
Gstp2, Gstp3, Gstt1, H2-Aa, Hmgb1, Hpgd, Igf2r, Kdm6a, Kmt2d, Lox, Map2k7, Mapk3, Mgmt, Mmp2, Mmp9, Myd88, Nos2, Pcsk5, Pfas, Pik3ca, Pik3r3, Pole, Prf1, Rac1, Rnaset2a,
Rnaset2b, Runx1, Slc67a1, Smc2, Srsf4, Srsf5, Srsf6, Stat1, Stat5a, Stat5b, Stat6, Tet2, Tgfb2, Tlr3, Tnfrsf17, Tnfrsf1a, Tnfrsf1b, Tyms, Uba52, Vegfc

Disease: colon cancer
A colorectal cancer that is located in the colon.
Identifier: DOID:219
Synonyms: cancer of colon; cancer of the colon; Colon Cancers; colonic cancer; colonic cancers; malignant tumor of colon
Parent terms: is a Colonic Neoplasms; is a colorectal cancer
Child terms with annotated genes: descending colon cancer (1); colon carcinoma (82); ascending colon cancer (2)
